Gene list: Human papillomavirus 5 regulatory protein (gene: E2)
Species: Homo sapiens
Database: Enrichr library Virus-Host PPI P-HIPSTer 2020
Set type: human proteins that interact, or are predicted to interact, with a virus or viral protein
Resource: http://phipster.org/

Genes (31):
ARHGEF4, ATM, BAG3, BRCA1, BRD4, BRDT, CDK2, CSNK2A1, CTNNB1, ESR1, FN1, GRB2, GSK3B, HSP90AA1, LRRK2, MDM2, NPM1, SFN, SRC, STAT1, STAT3, SUMO2, SYVN1, TRIB3, U2AF2,
YWHAB, YWHAE, YWHAG, YWHAH, YWHAQ, YWHAZ
